Organism: Homo sapiens
Source: Enrichr library Rare Diseases GeneRIF Gene Lists
Set type: genes associated with a disease
Resource: https://www.ncbi.nlm.nih.gov/gene/about-generif

Genes (98):
VTN, CEACAM5, JCHAIN, IL10, ITGA5, CCL20, NOX1, SMAD4, SYK, CCR9, NOD2, PAK2, FCGR2A, FN1, CEACAM1, BPIFA1, GRN, NOD1, TLR7, PRKCQ, ELANE, CIITA, S100A7, EGFR, SMAD3,
CEBPB, LY96, PLG, IL1A, CARD11, NT5E, TGFB1, MUC5AC, PAK4, PTAFR, ITGB1, CD19, MBL2, TLR2, CRP, TLR3, MAPK1, CEACAM3, NFKB1, MCAM, IL17C, RAC1, IFNG, LTF, IKBKB,
SIGLEC14, CYLD, GCKR, CFH, IL13, TRAF6, TIRAP, MUC1, IL1B, IGHA1, ICAM1, MYD88, SFTPD, LPO, ZYX, CREB1, CCL28, CFTR, SLC11A1, BAMBI, TLR4, TNF, IGKV@, PRKACB, CD14,
MUC2, PRKCE, PTGS2, DEFB4A, GDPD1, CLEC7A, TNFRSF13B, DUSP1, CCR3, MAPK14, NLRP3, IGHD, CXCL5, CALCA, C4B, TLR5, LBP, PDE4B, PRELP, CCR10, CXCL8, TLR9, RELA

Gene list: Haemophilus influenzae
